# rough endoplasmic reticulum membrane

Organism: Drosophila melanogaster
Source: Gene Ontology annotations
Aspect: cellular component
Evidence codes: IBA biological aspect of ancestor; IEA electronic annotation; NAS non-traceable author statement

The lipid bilayer surrounding the rough endoplasmic reticulum.

Genes annotated directly (7):
- Sec63 (Secretory 63): located in, NAS PMID:15901661
- Sec71 (Secretory 71): located in, NAS PMID:15901661
- fwd (four wheel drive): located in, IEA
- CG30389 (uncharacterized protein): is active in, IBA | located in, IEA
- Trp1 (Translocation protein 1): located in, NAS PMID:15901661
- CG17593 (uncharacterized protein): located in, IEA
- bif (bifocal): is active in, IBA | located in, IEA

Complexes and other annotated entities (1):
- SEC62-SEC63 complex: located in, NAS PMID:15901661

Further genes annotated to more specific terms (8):
CG13426 CG8860 RpS26 Sec61alpha Sec61beta Sec61gamma SrpRalpha SrpRbeta

Identifier: GO:0030867
Synonyms: RER membrane; rough ER membrane
Parent terms: is a endoplasmic reticulum membrane; is a bounding membrane of organelle; part of rough endoplasmic reticulum
Child terms with annotated genes: signal recognition particle receptor complex (2); endoplasmic reticulum Sec complex (3); translocon complex (5); cytoplasmic side of rough endoplasmic reticulum membrane (1)
